MYB93 binding targets
Arabidopsis thaliana, Plant Cistrome DAP-seq (O'Malley et al. 2016)

Family: MYB
Product: myb domain protein 93
GEO sample: GSM1925482
Assay: DAP-seq on PCR-amplified, unmethylated leaf genomic DNA
Peaks: 4218
Target rule: peak summit from 1,000 bp upstream to 200 bp downstream of the gene start

Genes with a peak near their start (1206):
4CL2, 4CL3, ABCA3, ABCB26, ABCG16, ABCG2, ABCG20, ABCG23, ABCI11, ABCI19, ACA7, ACD32.1, ACLA-1, ACLA-2, ACLB-1, ACLB-2, ACR6, ACR8, ADT1, ADT4, ADT6, AE7, AER, AGL52, AGO7,
AGP19, AGP9, AHA10, AHP3, AKN2, ALDH2B7, ALDH3H1, ALDH3I1, AN, AOP3, APPR6, APR1, AR192, ARAC5, ARR3, ASP4, ASP5, AT1G01115, AT1G01350, AT1G01570, AT1G01880, AT1G01890, AT1G02110, AT1G03390, AT1G03700,
AT1G03820, AT1G04140, AT1G04300, AT1G04778, AT1G04840, AT1G04985, AT1G05450, AT1G06000, AT1G06010, AT1G06265, AT1G06340, AT1G06470, AT1G06500, AT1G06550, AT1G06560, AT1G07020, AT1G07220, AT1G07795, AT1G08040, AT1G08050, AT1G10150, AT1G10350, AT1G10900, AT1G11360, AT1G11785,
AT1G11850, AT1G12000, AT1G12390, AT1G12451, AT1G12460, AT1G12650, AT1G14170, AT1G14430, AT1G15120, AT1G15290, AT1G15770, AT1G16180, AT1G16310, AT1G16350, AT1G16560, AT1G18320, AT1G18735, AT1G19190, AT1G19485, AT1G19660, AT1G20220, AT1G20290, AT1G20370, AT1G20520, AT1G21420,
AT1G21530, AT1G21540, AT1G22290, AT1G22410, AT1G22470, AT1G22980, AT1G23460, AT1G23560, AT1G24320, AT1G24330, AT1G24600, AT1G24735, AT1G25530, AT1G25570, AT1G26160, AT1G26218, AT1G26500, AT1G26650, AT1G26761, AT1G26815, AT1G27050, AT1G27900, AT1G28680, AT1G28815, AT1G29070,
AT1G29370, AT1G29380, AT1G29500, AT1G29880, AT1G30130, AT1G30730, AT1G30750, AT1G31550, AT1G31710, AT1G31935, AT1G32250, AT1G33925, AT1G34047, AT1G35180, AT1G35181, AT1G35250, AT1G35420, AT1G35516, AT1G35830, AT1G36942, AT1G44191, AT1G44970, AT1G44990, AT1G46840, AT1G47280,
AT1G47970, AT1G48060, AT1G48570, AT1G48740, AT1G48830, AT1G48840, AT1G48990, AT1G49390, AT1G49490, AT1G50020, AT1G50070, AT1G50140, AT1G50270, AT1G50691, AT1G50950, AT1G51650, AT1G52820, AT1G53340, AT1G53345, AT1G53780, AT1G53815, AT1G53820, AT1G55210, AT1G56230, AT1G56310,
AT1G56320, AT1G57565, AT1G57720, AT1G58170, AT1G58420, AT1G59453, AT1G59790, AT1G60400, AT1G61050, AT1G61670, AT1G61690, AT1G61795, AT1G62770, AT1G63080, AT1G63530, AT1G63870, AT1G64510, AT1G64600, AT1G65481, AT1G65483, AT1G66110, AT1G66130, AT1G66810, AT1G67020, AT1G67635,
AT1G67700, AT1G68270, AT1G68850, AT1G69080, AT1G69190, AT1G69350, AT1G69420, AT1G69630, AT1G70130, AT1G71691, AT1G71780, AT1G72110, AT1G72120, AT1G72230, AT1G72240, AT1G72950, AT1G73655, AT1G74360, AT1G74790, AT1G75150, AT1G75160, AT1G75180, AT1G75190, AT1G75370, AT1G75720,
AT1G75760, AT1G76370, AT1G76892, AT1G77370, AT1G77660, AT1G78110, AT1G78400, AT1G78420, AT1G78990, AT1G80360, AT1G80520, AT2G01010, AT2G01020, AT2G01021, AT2G01023, AT2G01580, AT2G01600, AT2G03821, AT2G04400, AT2G06845, AT2G07190, AT2G07640, AT2G08986, AT2G10260, AT2G11773,
AT2G13125, AT2G14255, AT2G14520, AT2G14860, AT2G14870, AT2G16760, AT2G17680, AT2G17760, AT2G18330, AT2G18770, AT2G19380, AT2G19680, AT2G20921, AT2G21100, AT2G21120, AT2G21340, AT2G21430, AT2G22370, AT2G22420, AT2G22510, AT2G22530, AT2G22890, AT2G22930, AT2G23690, AT2G23910,
AT2G24470, AT2G24480, AT2G24580, AT2G24700, AT2G25355, AT2G25360, AT2G26490, AT2G26800, AT2G27285, AT2G28060, AT2G28240, AT2G28410, AT2G28770, AT2G28940, AT2G29040, AT2G29210, AT2G29600, AT2G29710, AT2G30850, AT2G31090, AT2G31215, AT2G31850, AT2G32350, AT2G33650, AT2G33855,
AT2G33960, AT2G34590, AT2G35380, AT2G35580, AT2G35585, AT2G36290, AT2G36295, AT2G36410, AT2G36430, AT2G36440, AT2G36881, AT2G37070, AT2G37670, AT2G37680, AT2G37690, AT2G38010, AT2G38152, AT2G38240, AT2G38580, AT2G39110, AT2G40113, AT2G40802, AT2G41170, AT2G41990, AT2G42020,
AT2G42130, AT2G43137, AT2G43138, AT2G43160, AT2G43220, AT2G43375, AT2G43386, AT2G43390, AT2G43420, AT2G43630, AT2G43640, AT2G43800, AT2G44130, AT2G44230, AT2G44250, AT2G44430, AT2G44630, AT2G44730, AT2G44760, AT2G45300, AT2G45750, AT2G45910, AT2G46290, AT2G46320, AT2G46550,
AT2G46850, AT2G47370, AT2G47380, AT2G47895, AT2G48130, AT3G01580, AT3G01880, AT3G01980, AT3G02190, AT3G02242, AT3G02360, AT3G02390, AT3G02670, AT3G02880, AT3G03700, AT3G04150, AT3G04200, AT3G04220, AT3G04300, AT3G04360, AT3G04540, AT3G04560, AT3G04590, AT3G04780, AT3G05050,
AT3G05350, AT3G05410, AT3G05600, AT3G05602, AT3G05725, AT3G06670, AT3G06778, AT3G07750, AT3G08630, AT3G08670, AT3G08890, AT3G09980, AT3G10590, AT3G11100, AT3G11160, AT3G11210, AT3G11285, AT3G11395, AT3G11490, AT3G11560, AT3G11780, AT3G11800, AT3G11810, AT3G12030, AT3G12502,
AT3G13226, AT3G13228, AT3G13240, AT3G13590, AT3G13660, AT3G13760, AT3G13820, AT3G14960, AT3G15010, AT3G15040, AT3G15630, AT3G16010, AT3G16710, AT3G17500, AT3G18215, AT3G18250, AT3G19184, AT3G19230, AT3G19240, AT3G19360, AT3G19615, AT3G20220, AT3G20510, AT3G20898, AT3G21330,
AT3G21781, AT3G22540, AT3G22600, AT3G22620, AT3G23460, AT3G24030, AT3G24510, AT3G24840, AT3G25640, AT3G25855, AT3G26616, AT3G26750, AT3G26760, AT3G26920, AT3G26960, AT3G27200, AT3G27500, AT3G27570, AT3G27600, AT3G28460, AT3G28680, AT3G29034, AT3G29305, AT3G29310, AT3G29630,
AT3G30222, AT3G33528, AT3G33530, AT3G43291, AT3G44100, AT3G44230, AT3G44450, AT3G44850, AT3G45040, AT3G45490, AT3G45580, AT3G45680, AT3G45840, AT3G46650, AT3G46658, AT3G47610, AT3G48020, AT3G48115, AT3G48210, AT3G48840, AT3G49320, AT3G49330, AT3G49440, AT3G49840, AT3G49890,
AT3G50200, AT3G50505, AT3G50682, AT3G50685, AT3G51230, AT3G51510, AT3G51560, AT3G52470, AT3G52790, AT3G53600, AT3G54085, AT3G54250, AT3G54570, AT3G54680, AT3G55573, AT3G55580, AT3G55860, AT3G55870, AT3G56130, AT3G56250, AT3G58770, AT3G58930, AT3G58950, AT3G58980, AT3G60075,
AT3G60238, AT3G60560, AT3G61389, AT3G61678, AT3G61680, AT3G61800, AT3G62220, AT3G62590, AT3G63290, AT3G66652, AT4G00695, AT4G01335, AT4G01730, AT4G03290, AT4G04670, AT4G05040, AT4G05250, AT4G05340, AT4G05494, AT4G05620, AT4G06536, AT4G06599, AT4G08210, AT4G08868, AT4G09810,
AT4G09970, AT4G10510, AT4G10820, AT4G11680, AT4G11690, AT4G12065, AT4G12220, AT4G12230, AT4G12870, AT4G13450, AT4G13680, AT4G13820, AT4G14190, AT4G14746, AT4G15040, AT4G15120, AT4G15820, AT4G15960, AT4G15970, AT4G16610, AT4G17280, AT4G18280, AT4G19920, AT4G20390, AT4G21630,
AT4G21640, AT4G22485, AT4G22753, AT4G23885, AT4G24070, AT4G24130, AT4G24140, AT4G24810, AT4G24975, AT4G25030, AT4G25320, AT4G25707, AT4G26370, AT4G26375, AT4G26380, AT4G26483, AT4G26790, AT4G27130, AT4G27190, AT4G27570, AT4G28230, AT4G28450, AT4G28460, AT4G28800, AT4G29030,
AT4G30670, AT4G31070, AT4G31620, AT4G32120, AT4G32140, AT4G32272, AT4G32785, AT4G32790, AT4G33150, AT4G33160, AT4G34930, AT4G34960, AT4G35030, AT4G35170, AT4G35220, AT4G35980, AT4G36610, AT4G36648, AT4G37420, AT4G37710, AT4G38030, AT4G38040, AT4G38080, AT4G38670, AT4G38690,
AT4G38710, AT4G38780, AT4G38781, AT4G38790, AT4G38950, AT4G39320, AT4G39756, AT4G39930, AT4G39970, AT4G40045, AT4G40085, AT5G01020, AT5G01870, AT5G01880, AT5G02140, AT5G02540, AT5G02580, AT5G03250, AT5G03668, AT5G05130, AT5G05640, AT5G05985, AT5G07475, AT5G07570, AT5G08480,
AT5G09480, AT5G09770, AT5G09910, AT5G10160, AT5G10340, AT5G11020, AT5G11225, AT5G11600, AT5G11650, AT5G13900, AT5G14360, AT5G14410, AT5G14470, AT5G14520, AT5G14980, AT5G14990, AT5G15180, AT5G15200, AT5G15520, AT5G15790, AT5G15820, AT5G15870, AT5G15880, AT5G16040, AT5G16250,
AT5G16330, AT5G16420, AT5G16920, AT5G17010, AT5G17090, AT5G17160, AT5G18850, AT5G19060, AT5G19210, AT5G19485, AT5G19570, AT5G19580, AT5G20500, AT5G22020, AT5G22190, AT5G22200, AT5G22450, AT5G23170, AT5G23330, AT5G23750, AT5G24620, AT5G24640, AT5G24650, AT5G24760, AT5G24810,
AT5G24820, AT5G25080, AT5G25430, AT5G25640, AT5G25750, AT5G26262, AT5G26600, AT5G26731, AT5G26960, AT5G27470, AT5G27889, AT5G27890, AT5G28060, AT5G28500, AT5G29054, AT5G33421, AT5G34780, AT5G35290, AT5G35300, AT5G35480, AT5G35604, AT5G35660, AT5G36230, AT5G36920, AT5G37320,
AT5G37340, AT5G37350, AT5G38386, AT5G38790, AT5G40000, AT5G40700, AT5G40710, AT5G42000, AT5G42060, AT5G42232, AT5G42310, AT5G42405, AT5G42740, AT5G42850, AT5G43190, AT5G43930, AT5G44170, AT5G44350, AT5G44550, AT5G44720, AT5G46080, AT5G46105, AT5G46490, AT5G47400, AT5G47530,
AT5G47700, AT5G47710, AT5G48710, AT5G50370, AT5G50420, AT5G51380, AT5G51530, AT5G51680, AT5G51770, AT5G51780, AT5G51910, AT5G52130, AT5G52270, AT5G53150, AT5G53240, AT5G53710, AT5G53720, AT5G53730, AT5G53990, AT5G54020, AT5G54360, AT5G55010, AT5G55340, AT5G55750, AT5G55860,
AT5G55980, AT5G56610, AT5G56770, AT5G56820, AT5G56840, AT5G58375, AT5G58400, AT5G58540, AT5G58640, AT5G58790, AT5G58840, AT5G60060, AT5G60580, AT5G60710, AT5G61100, AT5G61190, AT5G61835, AT5G61865, AT5G62210, AT5G62580, AT5G63040, AT5G63480, AT5G64816, AT5G65170, AT5G65620,
AT5G65660, AT5G65840, AT5G66250, AT5G66580, AT5G67540, AT5G67640, ATHXK4, ATKDSA2, ATMS1, ATR2, ATU2AF65A, AUG5, AUR2, BCAT-1, BCCP2, BCE2, BGLU17, BIL4, BIN4, BIO1, BOB1, BZIP17, bZIP48, bZIP6, BZR1,
C4H, CAD5, CASP5, CAT2, CB5-B, CB5-C, CBL, CBR, CCD1, CCH, CCL, CCoAOMT1, CDKD1;1, CDS4, CEL5, CER10, CER4, CH1, CHIL, CHR34, CHX21, CHX25, chx28, cICDH, CIPK18,
CIPK2, CKB2, CKL2, CLE9, CLPB4, CLPC1, CLPP4, CM1, CNGC16, COL2, COR15B, CP12-3, CPI1, CPK33, CRK12, CRLK1, CRR3, CSA1, CXE12, CYP704B1, CYP705A30, CYP710A2, CYP71A28, CYP77A9, CYP82F1,
CYP83A1, CYP86B1, CYP86C2, CYP98A3, CYSB, CYSC1, DCAF1, DDL, DET1, DFB, DFR, DGAT3, DGL1, DHAR1, DHNAT1, DHS1, DJ1F, DRL1, DRP4C, DTA4, DUF4, EDA4, EIF4G, EMB1080, EMB1135,
EMB1144, EMB2107, emb2458, emb2731, EMB3119, EMB3131, ERD2B, ERF1-3, ERF12, ESP, ETFQO, EXL4, EXO70G2, EXO70H2, EXPA17, F3H, FaTA, FBH4, FdC1, FER, FKBP13, FLA1, FLN2, FLS3, FTSH12,
ftsh7, FUT12, GAD5, GASA1, GATA17, GEA6, GFAT, GH3.4, GH9B5, GL2, GLB1, GLN1.3, GolS10, GPAT4, GPAT5, GPAT7, GRF12, GRP20, GRP23, GRX480, GRXC1, GSH2, GSL09, GSTF12, GSTF9,
GSTT2, GSTU20, GSTU8, GUN1, GUT2, HA8, HB-3, HBP5, HCD1, HCS1, HCT, HDG7, HHP1, HIR2, HMGB5, HOL2, HOS10, HPR3, HSL2, HTA12, HTH, HVT1, IBH1, ICK1, ICME-LIKE1,
IIL1, ILL5, IMPA-7, IMS1, IPK1, IQD13, iqd17, IRX3, ISA3, J20, JMJ18, KAT5, KCR1, KCS10, KCS20, KLCR1, KNAT7, KPHMT1, KUP5, KUP6, LACS2, LAP5, LAX3, LBD38, LCR38,
LCR4, LIN2, LIP1, LPAT2, LPLAT1, LPR1, LpxK, LTP5, LTP6, LUL2, LysoPL2, MAMI, MAPR3, MAT3, MBR1, MEE3, MEE32, MEF22, MFP2, MIOX1, MIR159a, MIR167d, MIR171b, MIR171c, MIR396b,
MIR866, MIR869, MIRO3, MLO11, MLP168, MMZ2, MPK20, MS2, MSD1, MTHFR1, MTHFR2, MUB6, MUR1, MYB3, MYB33, MYB43, MYB49, MYB6, MYB67, MYB80, MYB84, NAC006, NAC057, NAC058, NAC096,
NADP-ME4, NAS4, NDP1, NEK5, NF-YA6, NF-YC1, NF-YC4, NF-YC6, NF-YC7, NFXL1, NHL25, NPC5, NRPD1A, NRT2.3, NRT2.6, NS1, NUDT11, OASA1, OEP16-3, OFP15, ORC1B, ORP1D, PAL1, PAO4, PAP29,
PAS1, PAS2, PBP1, PBRP, PD1, PDH-E1 BETA, PDIL5-1, PDLP4, PECT1, PES1, PEX3-1, PGK, PHB5, PHO2, PHOS32, PHT2;1, PIP2;5, PK1, PLDBETA1, PLP8, PMEPCRF, PnsB5, Pnsl5, PRA1.A2, PRA1.A3,
PRA1.G2, PRMT3, PROPEP3, PRP2, PRP39-2, PRX52, PSBP-1, PSD3, PSK2, PUB15, PUCHI, PUM19, PUP3, PUP8, PYR6, QWRF8, RAD52-2, RALF1, RALFL19, RALFL24, RAN4, RANGAP1, RARE1, RCI2B, RECQSIM,
REV3, RGLG1, RGTA1, RHA1, RHS8, RIC5, RIN4, RKL1, RLP3, RLP30, ROP1, ROPGEF10, ROPGEF6, RS40, RUS6, RWA4, RWP1, RXF26, S6K2, SAD2, SAL2, SAM-2, SAM1, SAUR20, SBTI1.1,
SCL30, SCO2, scpl10, scpl29, SEC15A, SEN1, SESA1, SGB1, SHS1, SIEL, SK21, SK42, SLAH1, SMO2-1, SMT2, SNOR108, SOT17, SPL7, SPS1F, SPX1, SRC2, SS2, STE14A, STO, STP12,
STRS1, SUB1, SUS2, SUT4, SYP122, SYP61, TBL20, TBL30, TBL33, TDP1, TED6, THO5, TIL1, TOM40, TOP1ALPHA, TPX1, TRM14, TRM3, TRM31, TRP1, TSBtype2, TSD2, TSK, TT2, TTG2,
UBQ3, UBQ9, UGT76C1, UGT88A1, UMAMIT36, UVR3, UXS6, VAMP725, VPS34, VPS45, VPS60.1, WAK4, WAK5, WAKL1, WEB1, WIH3, WIN2, WRKY24, WRKY43, WRKY56, WTF9, XBAT33, XBAT34, XTH25, XTH32,
YLS2, YLS5, YSL2, YUC11, ZAT11, ZAT6
